# midbrain hindbrain boundary

Organism: Danio rerio
Source: FishEnrichr library Anatomy GeneRIF Predicted zscore
Set type: genes predicted for the term from their co-expression with genes already linked to it

Genes (55):
alcamb, apela, ccnd1, chd7, ctcf, cyp26a1, dbx1b, ddx27, ddx39ab, dld, dvl2, etv4, fbl, fgfr1a, foxi1, fzd7b, gli2a, gli2b, gpc4, greb1, grhl3, hdac1, her11, her5, her8a,
hes3, hoxb1a, hoxd4a, irx7, klf17, lama1, leo1, mxtx2, mych, olig4, pbx4, prdm12b, ptch2, rac1a, rax, sae1, smarca4a, smo, snai1a, snw1, sox11a, sox11b, sox3, tbx16, tdgf1,
tp53, vangl2, vgll4l, vox, znf503
